Organism: Xenopus tropicalis
Source: Gene Ontology annotations
Aspect: biological process
Evidence codes: IEA electronic annotation

Genes annotated directly (1):
- dut (deoxyuridine triphosphatase): acts upstream of or within, IEA

Further genes annotated to more specific terms (3):
dctd tk1 tyms

GO term: pyrimidine deoxyribonucleoside monophosphate biosynthetic process
The chemical reactions and pathways resulting in the formation of pyrimidine deoxynucleoside monophosphate, a compound consisting of a pyrimidine base linked to a deoxyribose sugar esterified with phosphate on the sugar.
Identifier: GO:0009177
Synonyms: pyrimidine deoxyribonucleoside monophosphate anabolism; pyrimidine deoxyribonucleoside monophosphate biosynthesis; pyrimidine deoxyribonucleoside monophosphate formation; pyrimidine deoxyribonucleoside monophosphate synthesis
Parent terms: is a pyrimidine nucleoside monophosphate biosynthetic process; is a deoxyribonucleoside monophosphate biosynthetic process; is a pyrimidine deoxyribonucleoside monophosphate metabolic process
Child terms with annotated genes: dUMP biosynthetic process (2); dTMP biosynthetic process (3)
